# Granulocyte, Central nervous system

Organism: Mus musculus
Source: CellMarker 2.0
Tissue: Central nervous system
Condition: normal

Marker genes (1):
- S100a8 (S100 calcium binding protein A8 (calgranulin A)): experiment (PMID 35051311)

Cell Ontology: CL:0000094
Papers: A spatial and cellular distribution of rabies virus infection in the mouse brain revealed by fMOST and single-cell RNA sequencing. Clinical and translational medicine 2022 (PMID 35051311)
